Organism: Sus scrofa
Source: Gene Ontology annotations
Aspect: biological process
Evidence codes: IBA biological aspect of ancestor; IEA electronic annotation; ISS sequence or structural similarity

Genes annotated directly (2):
- STAT5A (signal transducer and activator of transcription 5A): involved in, ISS
- PRL (prolactin): involved in, IBA

Genes annotated directly: involved in, IEA (5):
NOTCH4, SOX9, LBH, ARHGAP35, ERBB4

Further genes annotated to more specific terms (19):
- FOXB1 (forkhead box B1)
- PERP (p53 apoptosis effector related to PMP22)
- LATS1 (large tumor suppressor kinase 1)
- EPHA2 (EPH receptor A2)
- WNT2 (Wnt family member 2)
- ZBTB7B (zinc finger and BTB domain containing 7B)
- ELF3 (E74 like ETS transcription factor 3)
- CSN3 (casein kappa)
- GPAT4 (glycerol-3-phosphate acyltransferase 4)
- NFKB1 (nuclear factor kappa B subunit 1)
- SCRIB (scribble planar cell polarity protein)
- IRF6 (interferon regulatory factor 6)
- SRC (SRC proto-oncogene, non-receptor tyrosine kinase)
- WNT3 (Wnt family member 3)
- STAT5B (signal transducer and activator of transcription 5B)
- CSN2 (casein beta)
- ID2 (inhibitor of DNA binding 2)
- OXTR (oxytocin receptor)
- ZNF703 (zinc finger protein 703)

GO term: mammary gland development
The process whose specific outcome is the progression of the mammary gland over time, from its formation to the mature structure. The mammary gland is a large compound sebaceous gland that in female mammals is modified to secrete milk. Its development starts with the formation of the mammary line and ends as the mature gland cycles between nursing and weaning stages.
Identifier: GO:0030879
Parent terms: is a gland development
Child terms with annotated genes: lactation (10); mammary gland morphogenesis (5); mammary gland epithelium development (12); mammary gland lobule development (3)
